# KHM1B HAEMATOPOIETIC AND LYMPHOID TISSUE

Organism: Homo sapiens
Source: Enrichr library Cancer Cell Line Encyclopedia
Set type: genes highly expressed in a cancer cell line relative to other lines
Resource: https://portals.broadinstitute.org/ccle/home

Genes (438):
AACSP1, ABHD14A, ACSBG2, ACTL10, ACTL9, ADAD2, ADAM30, ADAM3A, ADGRD1, ADORA2A-AS1, ALG3, AMIGO3, AMPD1, ANKRD30A, ANO5, AQP7, ARHGEF15, ARHGEF2, ARNT, ARSG, ASXL3, ATF6, ATP13A1, ATP8B2, AVPR1A,
B4GALT3, BCL6B, BMP6, BORCS6, BPI, BRDT, BRS3, BTN2A2, BTN3A1, C10orf62, C11orf16, C11orf71, C16orf82, C19orf73, C1orf56, C21orf91-OT1, C3orf36, C5orf58, CBX3P2, CC2D2B, CCDC163, CCDC32, CCDC38, CCDC39, CCDC78,
CCR10, CD209, CD247, CD48, CELA3B, CETN1, CHST12, CLDN14, CLDN9, CLEC2L, CNGB3, COL18A1-AS1, COPA, COX7B2, CRISP1, CRNN, CST7, CTCFL, CUX2, CYP17A1, CYP27B1, DAP3, DCAF4L2, DCAF8, DDN,
DENND2C, DERL3, DISP3, DNAAF1, DNAJB9, DOCK8-AS1, DPY19L2P3, DSCR4, DSCR8, DTWD1, ECE2, EDNRB, ELOA2, ENPP6, ESPNL, FAM174C, FAM181A-AS1, FAM185A, FAM218A, FAM227B, FAM47C, FAM9C, FDXACB1, FGR, FKBP11,
FKBP2, FLAD1, FLJ35390, FLJ35816, FLJ35946, FMO6P, FMR1NB, GABRA1, GABRR2, GAGE1, GAS2L2, GCGR, GIPR, GLB1L3, GLCCI1, GNG7, GNLY, GON4L, GPANK1, GPR31, GPRC5D, GRIN3B, GRK1, GRM3, GSX1,
GTPBP3, GTSE1-DT, GUSBP11, H2AC15, H2AC8, H3-4, HAO2, HAX1, HCG4B, HCRT, HES5, HGFAC, HIGD1B, HMGB4, HMGN4, HYAL6P, IFNAR2, IGHV1-46, IGLL1, IGLL3P, IGLV1-40, IGLV5-45, IL12A, IL12RB1, IL12RB2,
IL32, IL36A, IL6R, IRF4, ISG20L2, ITGA8, ITPRID1, JCHAIN, JSRP1, JTB, KCNA3, KCNJ9, KCNN3, KCTD19, KIAA1614, KISS1R, KLF2, KLRF1, KRT19P2, KRTAP13-1, KRTAP2-1, KRTAP4-2, KRTAP5-9, KRTCAP2, LALBA,
LAMA2, LAMP5, LCNL1, LDLRAP1, LELP1, LHX8, LILRB4, LILRB5, LIME1, LINC00051, LINC00324, LINC00347, LINC00528, LINC00593, LINC01023, LINC01565, LINC02145, LINC02860, LINC02909, LINC02912, LOC100009676, LOC100128840, LOC100128909, LOC100129104, LOC100129726,
LOC100130331, LOC100130815, LOC100130856, LOC100130872, LOC100131825, LOC100144604, LOC100147773, LOC100189589, LOC100270804, LOC100272217, LOC100286922, LOC100287177, LOC100287598, LOC100288122, LOC100505484, LOC100505518, LOC100505554, LOC100505644, LOC100505649, LOC100505760, LOC100505773, LOC100505835, LOC100505870, LOC100505904, LOC100506327,
LOC100506405, LOC100506415, LOC100506439, LOC100506496, LOC100506559, LOC100506681, LOC100506880, LOC100506926, LOC100506983, LOC100507007, LOC100507013, LOC100507066, LOC100507094, LOC100507156, LOC100507384, LOC100507570, LOC100507670, LOC100652740, LOC116437, LOC147727, LOC154822, LOC170425, LOC253044, LOC254312, LOC255512,
LOC284998, LOC285577, LOC285627, LOC338963, LOC339975, LOC390940, LOC401321, LOC402779, LOC441461, LOC645431, LOC645676, LOC727924, LOC728175, LOC728743, LOC731789, LTB4R2, LTK, LUZP4, LY9, LZTFL1, MACROD2, MAGEB3, MANEA, MDS2, MEF2D,
METTL25B, MIA3, MINDY1, MOS, MPPED2, MPV17L2, MROH2B, MSANTD1, MYBPC2, MYDGF, MYOM2, MZB1, NAA11, NACA2, NDUFS2, NODAL, NOS1AP, NOVA2, NOXRED1, NUDT17, NXPE1, NXPE4, OMD, OPN4, OPN5,
OR11A1, OR1F2P, OR2H1, OR4N4, OR52D1, OR5P2, OR8G2P, PAGE1, PAQR6, PASD1, PCDHA5, PDHA2, PDIA2, PDLIM3, PDZD9, PIGM, PIK3C2G, PLAAT2, PLD4, PLEKHH3, PMVK, POLR3C, PP12613, PP2D1, PPOX,
PRDM1, PRDM11, PRM1, PROK2, PROP1, PRR29, R3HDML, RAB36, REX1BD, RNF148, RORB, S1PR4, SACS-AS1, SCAMP3, SELPLG, SEMA4A, SERP1, SF3B2, SHANK2-AS3, SHISAL2A, SIGLEC8, SIGLEC9, SLAMF7, SLC13A2, SLC22A9,
SLC25A42, SLC25A45, SLC38A10, SMCHD1, SMCP, SMOC1, SNAI3, SNORA68, SNX18, SOHLH1, SPACA1, SPACA3, SPAG4, SPATA25, SPATA31F1, SPATA31G1, SPATA41, SPDYE1, SPMAP2, SPMIP3, SPPL2C, SPTBN4, SPZ1, SRPRA, SRY,
SSR1, SSR2, SSTR3, SSX1, SSX3, SSX5, ST7-OT4, STOX2, STT3A, TAAR3P, TACR3, TAS2R8, TENT5C, TERT, TEX19, TMC1, TMC8, TMOD4, TNFRSF17, TNFRSF18, TNN, TPO, TRAV10, TRIM61, TRPC4,
TRPM6, TSHB, TSPYL6, TTLL9, TTTY12, TXNDC11, UBE2D4, UCK2, UFC1, UHMK1, UNC13C, USP49, UTP3, UTS2B, VN1R10P, VWA3B, WDR72, WDR87, WFDC8, WFDC9, WNT10B, XK, YIPF2, YWHAEP7, YY1AP1,
ZBP1, ZBTB7C-AS2, ZC2HC1B, ZDHHC11, ZNF101, ZNF300P1, ZNF441, ZNF560, ZNF582, ZNF675, ZNF843, ZNHIT2, ZSCAN10
